Organism: Rattus norvegicus
Source: Rat Genome Database Pathway Ontology annotations
Evidence codes: IMP mutant phenotype; ISO sequence orthology

Genes annotated directly (27):
- Adam17 (ADAM metallopeptidase domain 17): ISO from PID; ISO PMID:12655295
- Bag4 (BAG cochaperone 4): ISO from PID; ISO PMID:12655295
- Birc2 (baculoviral IAP repeat-containing 2): ISO from PID; ISO PMID:23085193
- Birc3 (baculoviral IAP repeat-containing 3): ISO from PID; ISO PMID:23085193
- Chuk (component of inhibitor of nuclear factor kappa B kinase complex): ISO from PID; ISO PMID:12655295
- Cyld (CYLD lysine 63 deubiquitinase): ISO from PID; ISO PMID:21119682; ISO PMID:23312890
- Fadd (Fas associated via death domain): ISO from PID; ISO PMID:12655295
- Ikbkb (inhibitor of nuclear factor kappa B kinase subunit beta): ISO from PID; ISO PMID:12655295
- Ikbkg (inhibitor of nuclear factor kappa B kinase regulatory subunit gamma): ISO from PID; ISO PMID:12655295
- Itch (itchy E3 ubiquitin protein ligase): ISO PMID:21119682; ISO PMID:23312890
- Map3k7 (mitogen activated protein kinase kinase kinase 7): ISO from PID; ISO PMID:21135871
- Rbck1 (RANBP2-type and C3HC4-type zinc finger containing 1): ISO PMID:23085193
- Ripk1 (receptor interacting serine/threonine kinase 1): ISO from PID; ISO PMID:12655295; ISO PMID:23085193
- Rnf11 (ring finger protein 11): ISO PMID:21119682
- Rnf31 (ring finger protein 31): ISO PMID:23085193
- Sharpin (SHANK-associated RH domain interactor): ISO PMID:23085193
- Tab1 (TGF-beta activated kinase 1/MAP3K7 binding protein 1): ISO from PID; ISO PMID:21135871
- Tab2 (TGF-beta activated kinase 1/MAP3K7 binding protein 2): ISO from PID; ISO PMID:21135871
- Tab3 (TGF-beta activated kinase 1 (MAP3K7) binding protein 3): ISO PMID:21135871
- Tax1bp1 (Tax1 binding protein 1): ISO PMID:21119682; ISO PMID:23312890
- Tnf: ISO from PID; ISO PMID:12655295
- Tnfaip3 (TNF alpha induced protein 3): ISO PMID:21119682; ISO PMID:23312890
- Tnfrsf1a (TNF receptor superfamily member 1A): IMP PMID:20967881; ISO from PID; ISO PMID:12655295
- Tnfrsf1b (TNF receptor superfamily member 1B): ISO from PID; ISO PMID:12655295
- Tradd (TNFRSF1A-associated via death domain): ISO from PID; ISO PMID:12655295
- Traf2 (Tnf receptor-associated factor 2): IMP PMID:20967881; ISO from PID; ISO PMID:12655295; 1 more
- Traf5 (TNF receptor-associated factor 5): ISO PMID:23085193

Genes annotated directly: ISO from PID (27):
Map3k5, Map4k3, Prkci, Sqstm1, Map2k7, Casp8, Nsmaf, Map4k5, Nrk, Cav1, Txn1, Map2k3, Nfkb1, Prkcz, Rffl, Madd, Rela, Rack1, Traf1, Smpd2, Map4k4, Smpd1, Map3k3, Map3k1, Tnik,
Map4k2, Stat1

Pathway: tumor necrosis factor mediated signaling pathway
Tumor necrosis factor (Tnf) signaling plays pivotal roles in immunity, cell proliferation, differentiation and apoptosis by activating several pathways. NF-kB is a major pathway activated by Tnf; others include JNK and P38 MAPK. Through receptor-associated adapters, Tnf elicits apoptosis via the extrinsic pathway. Deregulation of Tnf signaling has been implicated in a great number of human diseases - cerebral malaria, cancer and multiple sclerosis are a few examples.
Identifier: PW:0000233
Parent terms: is a extrinsic apoptotic pathway; is a tumor necrosis factor superfamily mediated signaling pathway; is a pro-inflammatory cytokine mediated pathway
